TRIM60 (Homo sapiens): relations recorded in curated interaction databases

TRIM60 interacts with CDC42 (BioGRID) [PMID 31478661]; LNX1 (IntAct/BioGRID) [PMID 32296183]; PSMD14 (BioGRID) [PMID 30745168].